microRNA set: mammalian oogenesis stage (GO:0022605)
Species: Mus musculus
Database: miEAA, GO Annotations indirect mature

microRNAs (12):
mmu-let-7b-5p mmu-miR-101a-3p mmu-miR-149-5p mmu-miR-150-5p mmu-miR-155-5p mmu-miR-182-5p mmu-miR-199a-3p mmu-miR-1a-3p mmu-miR-214-3p mmu-miR-29b-1-5p mmu-miR-342-5p mmu-miR-709
